Gene set: beta^+^ Thalassemia
Species: Homo sapiens
Database: Enrichr library DisGeNET
Set type: genes associated with a disease
Resource: https://www.disgenet.org

Genes (126):
- PON1 (paraoxonase 1)
- SCLT1 (sodium channel and clathrin linker 1)
- ANXA5 (annexin A5)
- HSPA4 (heat shock protein family A (Hsp70) member 4)
- PRDX2 (peroxiredoxin 2)
- PSMB6 (proteasome 20S subunit beta 6)
- ABL2 (ABL proto-oncogene 2, non-receptor tyrosine kinase)
- CAT (catalase)
- IGF2 (insulin like growth factor 2)
- GATA1 (GATA binding protein 1)
- CHIT1 (chitinase 1)
- GCA (grancalcin)
- MAP3K5 (mitogen-activated protein kinase kinase kinase 5)
- GSR (glutathione-disulfide reductase)
- UGDH (UDP-glucose 6-dehydrogenase)
- FLVCR2 (FLVCR choline and putative heme transporter 2)
- KIDINS220 (kinase D interacting substrate 220)
- SACS (sacsin molecular chaperone)
- ATOH8 (atonal bHLH transcription factor 8)
- CUL9 (cullin 9)
- STK3 (serine/threonine kinase 3)
- ITGA2B (integrin subunit alpha 2b)
- FBN2 (fibrillin 2)
- OPN1LW (opsin 1, long wave sensitive)
- SLC45A2 (solute carrier family 45 member 2)
- HLA-DPB1 (major histocompatibility complex, class II, DP beta 1)
- HBS1L (HBS1 like translational GTPase)
- PSEN1 (presenilin 1)
- EPO (erythropoietin)
- HAMP (hepcidin antimicrobial peptide)
- SLC25A20 (solute carrier family 25 member 20)
- RN7SL263P (RNA, 7SL, cytoplasmic 263, pseudogene)
- MYB (MYB proto-oncogene, transcription factor)
- MT-TA (mitochondrially encoded tRNA alanine)
- DNASE1 (deoxyribonuclease 1)
- GDF15 (growth differentiation factor 15)
- APOE (apolipoprotein E)
- NUP98 (nucleoporin 98 and 96 precursor)
- RBM17 (RNA binding motif protein 17)
- VDR (vitamin D receptor)
- ENTPD1 (ectonucleoside triphosphate diphosphohydrolase 1)
- FBXW7 (F-box and WD repeat domain containing 7)
- HBA1 (hemoglobin subunit alpha 1)
- DOCK11 (dedicator of cytokinesis 11)
- LINC01194 (long independently transcribed non-coding RNA 1194)
- DPP4 (dipeptidyl peptidase 4)
- AP5Z1 (adaptor related protein complex 5 subunit zeta 1)
- CA2 (carbonic anhydrase 2)
- CD37 (CD37 molecule)
- LOC107984055
- HPGDS (hematopoietic prostaglandin D synthase)
- OPN1MW3 (opsin 1, medium wave sensitive 3)
- OR13J1 (olfactory receptor family 13 subfamily J member 1)
- TFR2 (transferrin receptor 2)
- TNFSF11 (TNF superfamily member 11)
- RNGTT (RNA guanylyltransferase and 5'-phosphatase)
- TMPRSS6 (transmembrane serine protease 6)
- OPN1MW (opsin 1, medium wave sensitive)
- HBG2 (hemoglobin subunit gamma 2)
- MAS1 (MAS1 proto-oncogene, G protein-coupled receptor)
- KLF1 (KLF transcription factor 1)
- GLUD1 (glutamate dehydrogenase 1)
- CD177 (CD177 molecule)
- CCL18 (C-C motif chemokine ligand 18)
- LCN2 (lipocalin 2)
- MIR210 (microRNA 210)
- SPN (sialophorin)
- HMOX1 (heme oxygenase 1)
- SEA (S13 erythroblastosis (avian) oncogene homolog)
- MIR15A (microRNA 15a)
- HBA2 (hemoglobin subunit alpha 2)
- SCD (stearoyl-CoA desaturase)
- G6PD (glucose-6-phosphate dehydrogenase)
- SHBG (sex hormone binding globulin)
- BRCA2 (BRCA2 DNA repair associated)
- CRYL1 (crystallin lambda 1)
- ARHGAP18 (Rho GTPase activating protein 18)
- SEC23B (SEC23 homolog B, COPII component)
- COX8A (cytochrome c oxidase subunit 8A)
- ARFGEF2 (ARF guanine nucleotide exchange factor 2)
- CD34 (CD34 molecule)
- HFE (homeostatic iron regulator)
- SLCO6A1 (solute carrier organic anion transporter family member 6A1)
- ASS1 (argininosuccinate synthase 1)
- YY1 (YY1 transcription factor)
- ATM (ATM serine/threonine kinase)
- H6PD (hexose-6-phosphate dehydrogenase/glucose 1-dehydrogenase)
- PGD (phosphogluconate dehydrogenase)
- HBD (hemoglobin subunit delta)
- UGT1A1 (UDP glucuronosyltransferase family 1 member A1)
- KLF10 (KLF transcription factor 10)
- CD19 (CD19 molecule)
- HMGA2 (high mobility group AT-hook 2)
- HBG1 (hemoglobin subunit gamma 1)
- NTF6B (neurotrophin 6 beta (pseudogene))
- ZHX2 (zinc fingers and homeoboxes 2)
- HTC2 (hypertrichosis 2 (generalized, congenital))
- PMCH (pro-melanin concentrating hormone)
- HBE1 (hemoglobin subunit epsilon 1)
- AP1S2 (adaptor related protein complex 1 subunit sigma 2)
- MIR155 (microRNA 155)
- OPN1MW2 (opsin 1, medium wave sensitive 2)
- FANCD2 (FA complementation group D2)
- TFRC (transferrin receptor)
- RPS19 (ribosomal protein S19)
- AHSP (alpha hemoglobin stabilizing protein)
- AICDA (activation induced cytidine deaminase)
- RERE (arginine-glutamic acid dipeptide repeats)
- HLA-DQA1 (major histocompatibility complex, class II, DQ alpha 1)
- EIF2AK1 (eukaryotic translation initiation factor 2 alpha kinase 1)
- PSMA5 (proteasome 20S subunit alpha 5)
- HBFQTL2 (hereditary persistence of fetal hemoglobin, heterocellular)
- SESN2 (sestrin 2)
- FUT4 (fucosyltransferase 4)
- H19 (H19 imprinted maternally expressed transcript)
- TNFRSF11B (TNF receptor superfamily member 11b)
- HBB (hemoglobin subunit beta)
- MIR486-1 (microRNA 486-1)
- ATRX (ATRX chromatin remodeler)
- ELANE (elastase, neutrophil expressed)
- ECE2 (endothelin converting enzyme 2)
- CYP3A4 (cytochrome P450 family 3 subfamily A member 4)
- BCL11A (BCL11 transcription factor A)
- DLL1 (delta like canonical Notch ligand 1)
- GSTK1 (glutathione S-transferase kappa 1)
- INHBE (inhibin subunit beta E)
